histone acetyltransferase complex
Homo sapiens, miEAA, miRPathDB GO Cellular component mature

microRNAs (3):
hsa-miR-4709-3p hsa-miR-127-5p hsa-miR-3154
